Organism: Saccharomyces cerevisiae S288C
Source: Alliance of Genome Resources disease annotations
Evidence codes: ISS sequence or structural similarity

Associated genes (1):
- KIN28 (TFIIH complex serine/threonine-protein kinase subunit KIN28): implicated, ISS based on BMPR1B (Hsa) PMID:28542158

Disease: brachydactyly type A2
A brachydactyly characterized by autosomal dominant inheritance of malformations of the middle phalanx of the index finger and anomalies of the second toe that has material basis in heterozygous mutation in the BMPR1B gene on chromosome 4q or in the GDF5 gene on chromosome 20q11 or heterozygous duplication in a regulatory element of BMP2 on chromosome 20p12.
Identifier: DOID:0110965
Synonyms: BDA2; brachymesophalangy 2; brachymesophalangy II; Mohr-Wriedt type brachydactyly
Parent terms: is a brachydactyly; is a autosomal dominant disease
